Gene set: ZNF219
Species: Homo sapiens
Database: Enrichr library huMAP
Set type: proteins that physically interact with the named protein or belong to its complex
Resource: http://proteincomplexes.org/

Genes (13):
CHD5, ZNF423, MTA3, HDAC2, GATAD2A, RBBP4, MBD2, GATAD2B, MTA2, TRIM27, MBD3, CDK2AP1, RBBP7
